microRNA set: chr3 107831726 107839040
Species: Gallus gallus
Database: miEAA, miRBase Cluster precursor

microRNAs (2):
- gga-mir-6690
- gga-mir-6702
